GO term: acetylcholine-gated channel complex
Species: Gallus gallus
Database: Gene Ontology annotations
Description: A homo- or hetero-pentameric protein complex that forms a transmembrane channel through which ions may pass in response to acetylcholine binding.
Identifier: GO:0005892
Synonyms: nicotinic acetylcholine-gated receptor-channel complex
Parent terms: is a monoatomic ion channel complex; is a plasma membrane signaling receptor complex
Aspect: cellular component
Evidence codes: IBA biological aspect of ancestor; IEA electronic annotation; IPI physical interaction; ISS sequence or structural similarity; NAS non-traceable author statement

Genes annotated directly (15):
- CHRNA10 (cholinergic receptor, nicotinic, alpha 10 (neuronal)): part of, NAS PMID:25193338; IEA
- CHRNA1 (cholinergic receptor nicotinic alpha 1 subunit): part of, NAS PMID:15701510; IBA; IEA
- CHRNA6 (cholinergic receptor nicotinic alpha 6 subunit): part of, IBA; IEA; ISS
- CHRNA5 (cholinergic receptor nicotinic alpha 5 subunit): part of, IPI PMID:7876208; IPI PMID:9495803; IBA; IEA
- CHRNA4 (cholinergic receptor nicotinic alpha 4 subunit): part of, IPI PMID:2040627; IPI PMID:9495803; IBA; IEA
- CHRNB4 (cholinergic receptor nicotinic beta 4 subunit): part of, IPI PMID:10908297; IPI PMID:7876208; IBA; IEA; 1 more
- CHRNG (cholinergic receptor nicotinic gamma subunit): part of, NAS PMID:15701510; IBA
- CHRNA9 (cholinergic receptor nicotinic alpha 9 subunit): part of, NAS PMID:25193338; IEA
- CHRNA7 (cholinergic receptor nicotinic alpha 7 subunit): part of, IBA; ISS PMID:8145738
- CHRNB1: part of, NAS PMID:15701510
- CHRNA3 (cholinergic receptor nicotinic alpha 3 subunit): part of, IPI PMID:10908297; IPI PMID:7876208; IBA; IEA; 1 more
- CHRNB2 (cholinergic receptor nicotinic beta 2 subunit): part of, IPI PMID:2040627; IPI PMID:7876208; IPI PMID:9495803; ISS; 2 more
- CHRND (cholinergic receptor nicotinic delta subunit): part of, NAS PMID:15701510; IBA; IEA
- CHRNA2 (cholinergic receptor nicotinic alpha 2 subunit): part of, IBA; IEA; ISS
- CHRNB3 (cholinergic receptor nicotinic beta 3 subunit): part of, IBA; IEA
